Organism: Homo sapiens
Source: Harmonizome dataset COSMIC Cell Line Gene CNV Profiles
Set type: cell line
Association: gene-cell line associations by copy number variation of gene across cell lines
Measurement: copy number variation by microarray

Low copy number (10):
- LRRFIP1 (LRR binding FLII interacting protein 1)
- CHD7 (chromodomain helicase DNA binding protein 7)
- CCDC146 (coiled-coil domain containing 146)
- SPPL3 (signal peptide peptidase like 3)
- RHD (Rh blood group D antigen)
- TAS2R19 (taste 2 receptor member 19)
- TAS2R31 (taste 2 receptor member 31)
- TAS2R46 (taste 2 receptor member 46)
- ZNF787 (zinc finger protein 787)
- SIGLEC14 (sialic acid binding Ig like lectin 14)

Gene list: EFO-21
disease: cystoadenocarcinoma (Cell Line Ontology, CLO_0002892)
